Charcot-Marie-Tooth disease type 2EE
Rattus norvegicus, Rat Genome Database disease ontology annotations

A Charcot-Marie-Tooth disease type 2 characterized by slowly progressive axonal neuropathy primarily affecting the lower limbs with onset in the first or second decades of life that has material basis in homozygous or compound heterozygous mutation in the MPV17 gene on chromosome 2p23.3.

Identifier: DOID:0111559
Synonyms: Charcot-Marie-Tooth disease, axonal, type 2EE; Charcot-Marie-Tooth neuropathy, type 2EE; CMT2EE
Parent terms: is a Charcot-Marie-Tooth disease type 2; is a autosomal recessive disease
Evidence codes: ISO sequence orthology

Genes annotated directly (3):
- Fbn1 (fibrillin 1): ISO from ClinVar
- Mpv17 (mitochondrial inner membrane protein MPV17): ISO from OMIM; ISO from ClinVar PMID:16199547
- Nefl (neurofilament light chain): ISO from ClinVar PMID:17620486
